# Muscle-capillary Endothelial Cell

Organism: Homo sapiens
Source: Enrichr library Tabula Sapiens
Set type: marker genes of a cell type
Resource: https://tabula-sapiens-portal.ds.czbiohub.org/

Genes (100):
- NFKBIA (NFKB inhibitor alpha)
- SLC2A3 (solute carrier family 2 member 3)
- MT-CO3 (mitochondrially encoded cytochrome c oxidase III)
- S100A6 (S100 calcium binding protein A6)
- RPL41 (ribosomal protein L41)
- HNRNPA2B1 (heterogeneous nuclear ribonucleoprotein A2/B1)
- GADD45B (growth arrest and DNA damage inducible beta)
- RPS24 (ribosomal protein S24)
- CAV1 (caveolin 1)
- FABP5 (fatty acid binding protein 5)
- DNAJB1 (DnaJ heat shock protein family (Hsp40) member B1)
- HSPB1 (heat shock protein family B (small) member 1)
- HLA-E (major histocompatibility complex, class I, E)
- IFITM3 (interferon induced transmembrane protein 3)
- TPT1 (tumor protein, translationally-controlled 1)
- HSPH1 (heat shock protein family H (Hsp110) member 1)
- MT1A (metallothionein 1A)
- IFI27 (interferon alpha inducible protein 27)
- FLT1 (fms related receptor tyrosine kinase 1)
- RPL30 (ribosomal protein L30)
- ACTG1 (actin gamma 1)
- FTH1 (ferritin heavy chain 1)
- MT-CYB (mitochondrially encoded cytochrome b)
- RPL34 (ribosomal protein L34)
- SRGN (serglycin)
- TMSB10 (thymosin beta 10)
- MT1E (metallothionein 1E)
- CDKN1A (cyclin dependent kinase inhibitor 1A)
- HSPA1B (heat shock protein family A (Hsp70) member 1B)
- RPS27 (ribosomal protein S27)
- ZFP36 (ZFP36 zinc finger CCCH-type)
- MT2A (metallothionein 2A)
- EPAS1 (endothelial PAS domain protein 1)
- ITM2B (integral membrane protein 2B)
- CEBPD (CCAAT enhancer binding protein delta)
- ADAMTS1 (ADAM metallopeptidase with thrombospondin type 1 motif 1)
- MT1M (metallothionein 1M)
- H3-3B (H3.3 histone B)
- CCL2 (C-C motif chemokine ligand 2)
- C11orf96 (chromosome 11 open reading frame 96)
- CALM1 (calmodulin 1)
- CXCL2 (C-X-C motif chemokine ligand 2)
- FTL (ferritin light chain)
- HSPD1 (heat shock protein family D (Hsp60) member 1)
- MT-ND5 (mitochondrially encoded NADH dehydrogenase 5)
- EIF1 (eukaryotic translation initiation factor 1)
- MT-ND2 (mitochondrially encoded NADH dehydrogenase 2)
- RGCC (regulator of cell cycle)
- UBB (ubiquitin B)
- RPL28 (ribosomal protein L28)
- TIMP3 (TIMP metallopeptidase inhibitor 3)
- RPS14 (ribosomal protein S14)
- RPS18 (ribosomal protein S18)
- MT-ND4 (mitochondrially encoded NADH dehydrogenase 4)
- YBX3 (Y-box binding protein 3)
- HSPE1 (heat shock protein family E (Hsp10) member 1)
- TM4SF1 (transmembrane 4 L six family member 1)
- RPS27A (ribosomal protein S27a)
- FABP4 (fatty acid binding protein 4)
- RPL37 (ribosomal protein L37)
- B2M (beta-2-microglobulin)
- CD59 (CD59 molecule (CD59 blood group))
- MT-ND3 (mitochondrially encoded NADH dehydrogenase 3)
- HSPA1A (heat shock protein family A (Hsp70) member 1A)
- EEF1A1 (eukaryotic translation elongation factor 1 alpha 1)
- MT1X (metallothionein 1X)
- RPL11 (ribosomal protein L11)
- HSP90AB1 (heat shock protein 90 alpha family class B member 1)
- ID3 (inhibitor of DNA binding 3)
- RPS8 (ribosomal protein S8)
- MT-ATP6 (mitochondrially encoded ATP synthase 6)
- TXNIP (thioredoxin interacting protein)
- MT-CO1 (mitochondrially encoded cytochrome c oxidase I)
- RPL32 (ribosomal protein L32)
- MT-CO2 (mitochondrially encoded cytochrome c oxidase II)
- GSN (gelsolin)
- HLA-B (major histocompatibility complex, class I, B)
- IFITM2 (interferon induced transmembrane protein 2)
- DDX5 (DEAD-box helicase 5)
- HLA-A (major histocompatibility complex, class I, A)
- SPARCL1 (SPARC like 1)
- MYL6 (myosin light chain 6)
- HSP90AA1 (heat shock protein 90 alpha family class A member 1)
- HSPA8 (heat shock protein family A (Hsp70) member 8)
- RPS28 (ribosomal protein S28)
- MT-ND1 (mitochondrially encoded NADH dehydrogenase 1)
- DNAJA1 (DnaJ heat shock protein family (Hsp40) member A1)
- TMSB4X (thymosin beta 4 X-linked)
- PTMA (prothymosin alpha)
- EGR1 (early growth response 1)
- FOS (Fos proto-oncogene, AP-1 transcription factor subunit)
- RPLP1 (ribosomal protein lateral stalk subunit P1)
- JUN (Jun proto-oncogene, AP-1 transcription factor subunit)
- RPL37A (ribosomal protein L37a)
- EMP1 (epithelial membrane protein 1)
- HLA-C (major histocompatibility complex, class I, C)
- NHERF2 (NHERF family PDZ scaffold protein 2)
- IER2 (immediate early response 2)
- SOCS3 (suppressor of cytokine signaling 3)
- CD36 (CD36 molecule (CD36 blood group))
